PMC7889351-6664453.f1.docx-26-Up-regulated In Lymphoma
Homo sapiens, Enrichr library Rummagene signatures

Study: PMC7889351
Set type: gene sets mined from supplementary tables of open-access papers
Resource: https://rummagene.com/

Labelled up (29):
KLF6, PIM1, ADM, FABP7, MAFB, TRAF1, RGS1, NOS2, FTH1, GPX3, CCR1, BMP2, FYN, CCL2, RGS2, ELL2, SLAMF7, C3, MERTK, ADCY2, PTX3, MAFF, CXCL10, MAFK, LAMC3,
IL10, ZFP36L1, IL7R, CD40
